# dpp7

Organism: Homo sapiens
Source: Harmonizome dataset GeneRIF Biological Term Annotations
Set type: biological term
Association: gene-biological term associations from literature-supported statements describing functions of genes
Measurement: association by literature curation

dipeptidyl-peptidase 7. The protein encoded by this gene is a post-proline cleaving aminopeptidase expressed in quiescent lymphocytes. The resting lymphocytes are maintained through suppression of apoptosis, a state which is disrupted by inhibition of this novel serine protease. The enzyme has strong sequence homology with prolylcarboxypeptidase and is active at both acidic and neutral pH. [provided by RefSeq, Jul 2008] (NCBI Entrez Gene Database, 29952)

Genes (2):
DPP7, PRCP
